# PMC10291819-13287 2023 3380 MOESM10 ESM.pdf-59-FOXF2 FOXF2

Organism: Homo sapiens
Source: Enrichr library Rummagene transcription factors
Set type: gene sets mined from supplementary tables of open-access papers
Resource: https://rummagene.com/

Genes (22):
FAM178B ST8SIA5 KRT16 TMEM119 NKX6-1 TRABD2B INSRR TSHR RIMS3 OLFML1 VMO1 A4GNT MAFB ASB5 ADCY4 MYBPH PLAAT5 CX3CR1 RGMA SCARA5 ISLR2 NLRP10

Study: PMC10291819
